# mitotic cell cycle checkpoint signaling

Organism: Homo sapiens
Source: Harmonizome dataset GO Biological Process Annotations 2023
Set type: biological process
Association: gene-biological process associations from curated gene annotations
Measurement: association by literature curation

A cell cycle checkpoint that ensures accurate chromosome replication and segregation by preventing progression through a mitotic cell cycle until conditions are suitable for the cell to proceed to the next stage. (Gene Ontology, GO_0007093)

Genes (26):
- NBN (nibrin)
- RBBP8 (RB binding protein 8, endonuclease)
- VPS4A (vacuolar protein sorting 4 homolog A)
- PABIR1 (PP2A Aalpha (PPP2R1A) and B55A (PPP2R2A) interacting phosphatase regulator 1)
- MRE11 (MRE11 double strand break repair nuclease)
- INIP (INTS3 and NABP interacting protein)
- AURKB (aurora kinase B)
- CHMP4C (charged multivesicular body protein 4C)
- NABP2 (nucleic acid binding protein 2)
- PLK3 (polo like kinase 3)
- DEPDC1B (DEP domain containing 1B)
- BARD1 (BRCA1 associated RING domain 1)
- BABAM1 (BRISC and BRCA1 A complex member 1)
- CHFR (checkpoint with forkhead and ring finger domains)
- UIMC1 (ubiquitin interaction motif containing 1)
- NABP1 (nucleic acid binding protein 1)
- ZWINT (ZW10 interacting kinetochore protein)
- SETMAR (SET and mariner transposase domain methyltransferase)
- CHEK1 (checkpoint kinase 1)
- BABAM2 (BRISC and BRCA1 A complex member 2)
- ABRAXAS1 (abraxas 1, BRCA1 A complex subunit)
- ZFYVE19 (zinc finger FYVE-type containing 19)
- BRCA1 (BRCA1 DNA repair associated)
- INTS3 (integrator complex subunit 3)
- RAD50 (RAD50 double strand break repair protein)
- CDK5RAP3 (CDK5 regulatory subunit associated protein 3)

Link: http://amigo.geneontology.org/amigo/term/GO_0007093
